# regulation of translation (GO:0006417)

Organism: Drosophila melanogaster
Source: FlyEnrichr library GO Biological Process 2018
Set type: genes annotated to a Gene Ontology biological process

Genes (95):
eEFSec, Rga, osk, Rbfox1, Paip1, Rcd-1r, tra, Thor, brat, egl, AGO1, okr, CG13124, GAPsec, Adar, pAbp, Rcd-1, Hrb98DE, mle, sud1, eIF3a, kra, eIF3d2, Hrb27C, eIF4EHP,
bam, mxt, Paip2, eIF3b, Unr, Not1, orb2, Not3, cup, Lrpprc2, CG4612, mael, Clbn, aub, orb, RpL13A, Upf3, CG15262, Rack1, Sxl, twin, mtTFB1, bol, vas, tyf,
CG13928, bgcn, eIF3d1, glo, bin3, Zfrp8, Syp, PQBP1, bru2, EndoU, mRpL13, Pop2, Pi3K92E, Not10, bsf, stau, sqd, CG10947, spn-B, hoip, nanos, Not11, eIF3j, Dp1, peng,
eIF4E3, smg, eIF2A, bru1, tut, eIF4G1, Fmr1, bru3, pum, Lis-1, mus301, Ltn1, msi, bcd, Cyfip, 312, fs(1)K10, Rheb, Pos, eIF4E6
